# RYR3

Organism: Homo sapiens
Source: Harmonizome dataset Pathway Commons Protein-Protein Interactions
Set type: interacting protein
Association: protein-protein associations from low-throughput or high-throughput protein-protein interaction data
Measurement: association by data aggregation

ryanodine receptor 3. The protein encoded by this gene is a ryanodine receptor, which functions to release calcium from intracellular storage for use in many cellular processes. For example, the encoded protein is involved in skeletal muscle contraction by releasing calcium from the sarcoplasmic reticulum followed by depolarization of T-tubules. Two transcript variants encoding different isoforms have been found for this gene. [provided by RefSeq, Sep 2011] (NCBI Entrez Gene Database, 6263)

Genes (105):
CNGA1, CFTR, MYH6, PPP3R1, DES, CALM1, ITGA1, MYL1, ACTN2, CAMK2G, ACTN3, CPLX1, PPFIA3, SNAP25, PRKCB, RASGRF2, CAMK2B, STX1A, GRIN2A, UBC, MYH11, RYR2, TNNI1, PPFIA2, LMOD1,
PPP3CA, TPM2, RHO, TNNI2, PYGM, HNF1A, MYL9, TNNT2, NEFL, TPM1, STXBP1, BMI1, PYGB, VCL, GRIN2D, DLG4, MYBPC3, TPM4, RAB3A, TLN1, SYT1, CAMK2D, PRKCZ, TNNI3, GRIN2B,
AKAP9, MYBPC1, MYL6, SORBS1, SYT5, MYH8, RASGRP4, GRIN1, MYL12B, PRKCD, TCAP, NEB, NFATC1, TNNT3, RIMS1, UNC13B, MYL4, RASGRF1, CUL1, PPFIA4, RASGRP1, PXN, CNGB1, PPFIA1, SLC17A7,
ACTG2, ITGB5, CAMK2A, MYL3, PRKCA, ACTA2, MYL2, TNNC1, MYL6B, RASGRP2, VAMP2, DMD, TPM3, MYH3, FKBP1A, SORBS3, PPP3CB, MYBPC2, TNNC2, CALD1, TTN, NFATC3, TMOD1, PYGL, NFATC2,
GRIN2C, PLA2G4A, VIM, TNNT1, TSPOAP1

Link: http://www.ncbi.nlm.nih.gov/gene/6263
